GO term: ecdysteroid-phosphate phosphatase activity
Species: Drosophila melanogaster
Database: Gene Ontology annotations
Description: Catalysis of the reaction: H2O + an ecdysteroid 22-phosphate = phosphate + an ecdysteroid. Also has activity towards other ecdysteriod phosphates including 20-hydroxyecdysone 22-phosphate (20E22P) and 2-deoxyecdysone 22-phosphate (2dE22P).
Identifier: GO:0102531
Parent terms: is a phosphatase activity
Aspect: molecular function
Evidence codes: IDA direct assay; IEA electronic annotation; ISS sequence or structural similarity

Genes annotated directly (1):
- Epp (Ecdysteroid phosphate phosphatase): enables, IDA PMID:17348005; ISS; IEA
